# mad2l2

Organism: Homo sapiens
Source: Harmonizome dataset GeneRIF Biological Term Annotations
Set type: biological term
Association: gene-biological term associations from literature-supported statements describing functions of genes
Measurement: association by literature curation

MAD2 mitotic arrest deficient-like 2 (yeast). The protein encoded by this gene is a component of the mitotic spindle assembly checkpoint that prevents the onset of anaphase until all chromosomes are properly aligned at the metaphase plate. The encoded protein, which is similar to MAD2L1, is capable of interacting with ADAM9, ADAM15, REV1, and REV3 proteins. [provided by RefSeq, Jul 2008] (NCBI Entrez Gene Database, 10459)

Genes (3):
CDH1, MAD1L1, MAD2L2
